Organism: Canis lupus familiaris
Source: Gene Ontology annotations
Aspect: molecular function
Evidence codes: IBA biological aspect of ancestor; IEA electronic annotation

Genes annotated directly (2):
- TUBGCP3 (tubulin gamma complex component 3): enables, IEA
- CAMSAP1 (calmodulin regulated spectrin associated protein 1): enables, IEA

Genes annotated directly: contributes to, IBA | enables, IEA (4):
TUBGCP2, TUBGCP4, TUBGCP5, TUBGCP6

Genes annotated directly: enables, IBA; IEA (4):
CAMSAP2, CAMSAP3, HAUS7, NUMA1

GO term: microtubule minus-end binding
Binding to the minus end of a microtubule.
Identifier: GO:0051011
Parent terms: is a microtubule binding
